Organism: Homo sapiens
Source: Harmonizome dataset GO Biological Process Annotations 2025
Set type: biological process
Association: gene-biological process associations from curated gene annotations
Measurement: association by literature curation

Genes (12):
- YWHAZ (tyrosine 3-monooxygenase/tryptophan 5-monooxygenase activation protein zeta)
- SNX27 (sorting nexin 27)
- ARHGEF15 (Rho guanine nucleotide exchange factor 15)
- DAB2IP (DAB2 interacting protein)
- CAMK2B (calcium/calmodulin dependent protein kinase II beta)
- NEUROD2 (neuronal differentiation 2)
- NRXN1 (neurexin 1)
- ANAPC2 (anaphase promoting complex subunit 2)
- CDC20 (cell division cycle 20)
- AGO2 (argonaute RISC catalytic component 2)
- NEURL1 (neuralized E3 ubiquitin protein ligase 1)
- RELN (reelin)

Gene set: regulation of synapse maturation
Any process that modulates the extent of synapse maturation, the process that organizes a synapse so that it attains its fully functional state. (Gene Ontology, GO_0090128)
Link: http://amigo.geneontology.org/amigo/term/GO:0090128
